Organism: Schizosaccharomyces pombe
Source: PomBase single-locus phenotype annotations

Genes whose perturbation gives this phenotype (4):
- erf4 (palmitoyltransferase complex subunit Erf4): erf4+ (wild_type, Overexpression, Western blot assay) PMID:23843742
- pfa5 (palmitoyltransferase Pfa5): pfa5delta (deletion, Western blot assay) PMID:23843742
- akr1 (palmitoyltransferase Akr1): akr1delta (deletion, Western blot assay) PMID:23843742
- erf2 (palmitoyltransferase Erf2): erf2+ (wild_type, Overexpression, Western blot assay) PMID:23843742

Phenotype: normal protein palmitoylation during vegetative growth
A cellular process phenotype observed in the vegetative growth phase of the life cycle in which protein palmitoylation is normal (i.e. indistinguishable from wild type). Protein palmitoylation is the addition of a palmitoyl group to a protein amino acid.
Identifier: FYPO:0002502
Synonyms: normal protein/peptide palmitoylation during vegetative growth
Parent terms: is a normal protein modification during vegetative growth; is a normal protein palmitoylation
